# autosomal recessive intellectual developmental disorder 58

Organism: Saccharomyces cerevisiae S288C
Source: Alliance of Genome Resources disease annotations
Evidence codes: IEA electronic annotation

An autosomal recessive intellectual developmental disorder that has material basis in homozygous or compound heterozygous mutation in the ELP2 gene on chromosome 18q12.

Associated genes (1):
- ELP2 (Elongator subunit ELP2): implicated via orthology, IEA based on ELP2 (Hsa)

Identifier: DOID:0081220
Synonyms: ELP2-RELATED CONDITION; ELP2-RELATED DISORDERS; INTELLECTUAL DISABILITY, AUTOSOMAL RECESSIVE 58; Mental Retardation, Autosomal Recessive 58; MRT58
Parent terms: is a autosomal recessive intellectual developmental disorder
